microRNA set: NONHSAG018213
Species: Homo sapiens
Database: miEAA, NPInter mature

microRNAs (4):
hsa-miR-4458, hsa-miR-196b-3p, hsa-miR-27b-3p, hsa-miR-4500
